# interleukin-1 receptor antagonist activity

Organism: Mus musculus
Source: Gene Ontology annotations
Aspect: molecular function
Evidence codes: IBA biological aspect of ancestor; IEA electronic annotation; ISO sequence orthology

Blocks the binding of interleukin-1 to the interleukin-1 receptor complex.

Genes annotated directly (1):
- Il1rn (interleukin 1 receptor antagonist): enables, IBA; IEA; ISO

Identifier: GO:0005152
Synonyms: IL-1ra
Parent terms: is a cytokine receptor binding; is a interleukin-1 binding; is a receptor antagonist activity
Child terms with annotated genes: interleukin-1 type I receptor antagonist activity (1); interleukin-1 type II receptor antagonist activity (1)
